Organism: Homo sapiens
Source: Enrichr library PheWeb 2019
Set type: genes mapped to variants associated with a trait
Resource: http://pheweb.sph.umich.edu/

Genes (20):
- ALKBH8 (alkB homolog 8, tRNA methyltransferase)
- AOAH (acyloxyacyl hydrolase)
- COLEC12 (collectin subfamily member 12)
- DNAI3 (dynein axonemal intermediate chain 3)
- KANK3 (KN motif and ankyrin repeat domains 3)
- KLF6 (KLF transcription factor 6)
- KRABD4 (KRAB domain containing 4)
- MREG (melanoregulin)
- MYCN (MYCN proto-oncogene, bHLH transcription factor)
- NAP1L1 (nucleosome assembly protein 1 like 1)
- NCS1 (neuronal calcium sensor 1)
- PEX2 (peroxisomal biogenesis factor 2)
- PHOSPHO1 (phosphoethanolamine/phosphocholine phosphatase 1)
- RP11-680G10.1
- SILC1 (sciatic injury induced lincRNA upregulator of SOX11)
- SLC25A26 (solute carrier family 25 member 26)
- SNX16 (sorting nexin 16)
- SNX5 (sorting nexin 5)
- TCF7L1 (transcription factor 7 like 1)
- UQCRFS1 (ubiquinol-cytochrome c reductase, Rieske iron-sulfur polypeptide 1)

Set: Hematemesis
